Organism: Homo sapiens
Source: ChEA3 tissue library, other lower GI
Content: genes co-expressed with the factor in samples of this tissue

Co-expressed genes (300):
OBI1, CREB1, WDR89, IFT70A, ZNF256, RNF2, DONSON, KLRA1P, ZFP90, EIF2AK3, ZNF845, ZNF518A, TTBK2, ALG10, IFT70B, C3orf38, ANKRD18EP, SMURF2, OR2C3, ZNF761, CSNK1A1, ZNF883, SEC22B, ZNF140, ROCK1,
EPB41L5, API5, ZNF137P, LL22NC03-80A10.6, TMF1, ZNF23, ORC3, ZNF28, ARHGAP42, STX6, MOSMO, ALG1L2, CCSAP, RP11-1023L17.1, PIP4P2, GNRHR, CTD-2331H12.8, ERCC8, DPY19L4, BEND3, SLC30A5, NAB1, RP11-266K4.1, B4GALT6, ANKRD6,
RP5-1021I20.4, RAB40A, ZNF718, PGGT1B, RMDN2, PLGLB1, RP11-815J4.6, LHX4, XX-CR54.1, HDX, RRN3, CASP8AP2, CTD-2083E4.5, TMEM128, FAM149B1, WRN, RBM12B, VDAC1P8, AASDHPPT, MRPS31P4, BMS1P22, ADCY10P1, LRRC37A6P, OSGEPL1, ANKEF1,
RP5-1173I20.1, ZNF550, CC2D2B, LDHAL6FP, RXYLT1, GRPEL2, STXBP4, SMAD1, ARHGAP11B, ZNF267, GOLM2, P2RY1, L3HYPDH, ACVR2A, TEX21P, C21orf91, RP11-496H1.1, ADO, ZDHHC20, LRRC37A17P, TAOK1, RP11-504P24.3, ASXL3, AC011043.1, GPATCH2L,
MOB1A, UHRF2, FBXW11, RASGRP1, RAB11FIP2, HYCC2, SNX18P3, WEE2, ROCK1P1, STAT4, TMC3, ZNF649, ARK2N, LRRC7, CECR7, PEX1, ZRANB1, RCAN3, CSNK1A1P1, THUMPD3, ZNF211, GUSBP1, EIF2S3, FAM220A, ZNF404,
ITFG1, MTERF1, ZNF512, MIER3, RP11-204M4.2, MFAP3, ANKRD20A19P, GPR63, PFN1P2, SPTLC1, BEND3P1, MTURN, FAM91A1, RNF14, NOL10, SMG1P6, DDIT4L, CNTN4, LRRC8B, TSC22D2, HNRNPU, BCLAF3, HAPSTR1, PAXBP1, AC007875.2,
DET1, CSNK2A1, ZKSCAN2, ZNF614, SEPTIN14P19, TAF1A, TUBGCP3, STXBP5, RIC1, ZNF564, TMEM167A, FAM184A, ZNF816, MRPS31P5, TAF1, PRKRA, DENND6A, CTC-459F4.6, RP11-335G20.7, PTEN, RAB28P5, FBXL13, SPIN4, GALNT7, KLRC4-KLRK1,
RP11-481A20.10, ZNF229, ZBED5, RAB27B, TLCD4-RWDD3, CHSY3, NPM1P37, RMP64, ANKRD18DP, ZNF736, SCAMP1, NARS2, UBE3A, ZNF17, ZNF717, USP31, ZNF410, ATP10D, RAB18, NSUN6, ALG10B, AC009120.3, NDUFV2P1, FAR2, METTL15,
UBE2Q2, CYP2U1, FAM90A2P, USP30, IMPA1, ZNF702P, TAB3, DNAJB14, RPRD1A, PUS7L, RPS6KB1, ZSCAN20, MMADHC, HNRNPA1L2, NANP, KIAA1549L, SNX16, CTD-2104P17.1, PLEKHA2, C2orf69, ZNF304, RP11-726G1.1, LINC03124, SUGT1P3, CH17-64J14.4,
TARDBP, MYO1H, RAP2C, HNRNPA1P16, GPN1, GABPA, TPTE2P2, ZNF12, ZC3H12B, HLA-L, HDHD2, SNRK, PARG, ITPRIPL2, SCG3, TAF5L, YTHDF3, MGAT2, KLHL42, RP11-308D16.2, ATP5F1AP10, AC007326.1, ZNF627, RP1-152L7.5, NBPF3,
RPL23AP17, RP11-611O2.3, ZNF699, SYNJ2BP, C5orf34, CACNB2, OIP5, INTS12, SHLD2, SMG1P2, CPEB2, RP11-160C18.2, CHRFAM7A, ZNF525, CTD-2116N17.1, RP11-568K15.1, AC092835.2, FAR2P4, OVOS2P, COL19A1, GNPNAT1, PSPC1, TAC4, BACH2, CARINH,
IGSF5, G2E3, PLA2R1, PALB2, RP4-777O23.3, ZNF780B, ZBTB44, ZNF75D, DGKG, ZNF441, ZNF805, LRRC37BP1, GXYLT1P4, SNAP23, RPL23AP81, HERC5, SYT16, RP11-553K23.2, MEF2C, ZNF417, DISC1, ATF2, MCTP2, ACBD3, FGF14

Transcription factor: ZNF322 (zinc finger protein 322)
